# ABC-type oligopeptide transporter activity

Organism: Saccharomyces cerevisiae S288C
Source: Gene Ontology annotations
Aspect: molecular function
Evidence codes: IBA biological aspect of ancestor; IMP mutant phenotype; ISA sequence alignment

Catalysis of the reaction: ATP + H2O + oligopeptide(out) = ADP + phosphate + oligopeptide(in).

Genes annotated directly (3):
- STE6 (ATP-binding cassette a-factor transporter STE6): enables, IBA
- MDL2 (ATP-binding cassette permease MDL2): enables, IBA; ISA PMID:11251115
- MDL1 (ATP-binding cassette permease MDL1): enables, IMP PMID:11251115; IBA

Identifier: GO:0015421
Synonyms: ABC-type oligopeptide transporter; ATP-dependent oligopeptide transmembrane transporter activity
Parent terms: is a oligopeptide transmembrane transporter activity; is a ABC-type transporter activity
